# fascioliasis

Organism: Homo sapiens
Source: Harmonizome dataset DISEASES Text-mining Gene-Disease Association Evidence Scores
Set type: disease
Association: gene-disease associations from automated text-mining of biomedical literature
Measurement: association by text-mining

A parasitic helminthiasis infectious disease that involves parasitic infection of the bile ducts of the liver by Fasciola hepatica or Fasciola gigantica. During the acute phase, manifestations include abdominal pain, hepatomegaly, fever, vomiting, diarrhea, urticaria and eosinophilia. Occasionally, infection occurs in intestinal wall, lungs, subcutaneous tissue, and pharyngeal mucosa. (Human Disease Ontology, DOID_885)

Genes (86):
EPGN, CTSL, SORD, GOT2, SRCIN1, ME2, UGT3A2, ME1, CTSV, LAP3, GGT1, UGT2A1, UGT3A1, UGT2A3, ME3, UGT2B11, UGT2B4, UGT2B28, ALPG, ALPP, ALPL, GOT1, PGM2, CHST4, GSTA3,
GSTA2, GSTA4, GSTA1, CTSF, CYB5A, GSTM2, CHN2, ALB, ADCY4, UGT1A10, UGT2B10, UGP2, ADCY7, UGT2B15, WDHD1, MT-ATP8, UGT2B17, ADCY1, ADCY3, ADCY10, USP9X, ADCY9, ADCY6, ADCY5, CTSS,
PGD, ADCY8, UGT2B7, CTSB, CD8A, LDHAL6A, STAB2, UGT1A3, ARHGEF16, LARGE1, UGT1A8, LGALS1, UGT1A5, UGT1A4, IL16, UGT1A7, UGT1A9, PRODH, CP, UBR5, HPGDS, CD79A, NAT1, ACP3, KCNMA1,
LDHB, PHB1, GGT2P, CHI3L1, UCN, OTC, EPHX1, CDSN, NAT2, SAG, PI3
